Organism: Homo sapiens
Source: Harmonizome dataset GeneRIF Biological Term Annotations
Set type: biological term
Association: gene-biological term associations from literature-supported statements describing functions of genes
Measurement: association by literature curation

Genes (131):
ACE ADCY7 ADCY9 ADIPOQ AGMAT AMD1 ANKK1 APOE APP ARG2 AVP AVPR1B BCL2 BDNF CACNA1C CCL2 CLOCK CNR1 COMT CREB1 CRHR1 CRP CRY2 DAOA DEAF1
DIO2 DISC1 DPP4 DRD2 DRD3 DRD4 DTNBP1 EDN1 ESR1 ESR2 FAAH FEZ1 FKBP5 FMR1 FTO GABBR1 GABBR2 GAD1 GDNF GHRL GLO1 GNB3 GPR50 GPX1 GRM1
GSK3A GSK3B HCN4 HCRTR1 HES6 HSD11B2 HSPA1A HSPA4 HTR1A HTR1B HTR2A HTR4 HTR5A HTR6 IFNG IL10 IL1A IL1B IL1RN IL4 IL6 INHBB ITPR1 LHX5 LRRK2
LSAMP MAGEL2 MAOA MAP2K5 MAPK1 MIR206 MIR330 MMP9 MT-TK MTHFR NEWENTRY NGFR NOS1 NOTCH4 NPTX2 NQO1 NR1D1 NR3C1 NRDC NTRK2 NTRK3 OAZ1 OAZ2 OPRK1 OPRM1
OXT P2RX7 PAH PDYN PER3 PRL PROKR2 S100B SAT1 SCN1A SIRT1 SIRT2 SIRT6 SLC2A2 SLC6A3 SLC6A4 SMOX SMS SOD2 SYNE1 TAAR6 TACR1 TBC1D25 TGOLN2 TH
TNF TPH1 TPH2 VDR WFS1 XK

Gene list: mood
